# positive regulation of glutamate uptake involved in transmission of nerve impulse

Organism: Danio rerio
Source: Gene Ontology annotations
Aspect: biological process
Evidence codes: ISS sequence or structural similarity

Any process that activates, maintains or increases the frequency, rate or extent of the directed movement of L-glutamate into a neuron or glial cell.

Genes annotated directly (1):
- slc17a8 (solute carrier family 17 member 8): involved in, ISS

Identifier: GO:0051951
Synonyms: positive regulation of glutamate reuptake; positive regulation of glutamate uptake involved in conduction of nerve impulse; up regulation of glutamate uptake during transmission of nerve impulse; up-regulation of glutamate uptake during transmission of nerve impulse; upregulation of glutamate uptake during transmission of nerve impulse
Parent terms: is a positive regulation of L-glutamate import across plasma membrane; is a positive regulation of neurotransmitter uptake; is a regulation of glutamate uptake involved in transmission of nerve impulse
Regulates: positively regulates glutamate reuptake
